Organism: Homo sapiens
Source: ChEA3 tissue library, hematopoietic
Content: genes co-expressed with the factor in samples of this tissue

Co-expressed genes (300):
IGBP1P1, RP11-287J9.1, RP11-540D14.8, DCLRE1A, ASF1A, SIKE1, RPL31P47, CHEK2P5, TRAJ27, EFNA3, NDUFAF4P2, TRAJ28, RP11-363I22.3, OR52N5, OR6C1, CTC-311G1.1, ZNF492, SLC16A9, TRAV33, ELOCP18, TUBB8P4, SMG7, FAM170B, RP11-1223D19.2, MRPS22,
RP11-146D12.5, DDX11L8, CIMIP6, SIGLEC26P, PSMC4, RMDN2, ZIC1, ABI2, NT5C1B, MTATP6P20, RP1-59B16.1, RP11-439A17.5, RP11-458I4.2, ACKR2, MTARC2, CRIP1P4, AC002310.10, RP6-43L17.1, MRPS6P2, MTCO2P20, SAMM50P1, RP11-576N17.3, AK6P1, TUBAL3, DPY19L3,
INSYN2B, PSMA3, CTC-338M12.13, MRPS18CP4, CCL25, PRAMEF17, RP11-677M14.6, RP11-49E18.1, PDCL3P1, IFT172, KRT18P15, TNMD, CBX3P2, ANKRD36P1, TUBB8B, ST13P4, POLR3C, PMF1-BGLAP, C6orf58, AIFM1, RGS17P1, DEFB122, CH17-260O16.1, CALR4P, COA7,
ZBED2, AC018755.16, KRT13, TMA16P1, DPEP2, DHRS3, KATNA1, DPH2, HMGA1P2, ZNF799, PLAC1, PAQR3, PSMD14, TXNDC9, RP11-164C12.1, ADRA1D, RANBP17, PDCL3P6, CHST14, NSF, LCORL, PUS7, LMLN, STXBP5L, BSCL2,
RP11-360D2.1, SUCLG2P2, ECI2, RAB23, TNFRSF25, ZNF850, SLC25A4, ATIC, MVK, HDDC3, GAPDHP75, TOR3A, MRPS33, KRT18P27, RP11-255H23.5, TTC33, TSPY14P, RPL36P16, SLC2A4, RP11-241N4.2, UTP20, GABPB2, NHP2P1, EXOSC9, COXFA4L3,
NPM1, HIGD1AP5, MKLN1, RP11-293B20.2, RPF2, ZFP28, ESRRAP2, IDH3A, CXCL5, IL4I1, RARS2, AC009950.1, MSANTD3-TMEFF1, ADAMTS3, RP11-417N10.3, GSKIP, NDUFA5, TADA1, ATXN7L2, FFAR4, MC2R, ZNF542P, EEA1, TYW3, DNAJC19,
SERPINB7, RP5-966M1.4, RP11-577H5.1, NDUFA5P1, RP11-18M17.1, KNSTRN, CCL22, ARL2-SNX15, HPDL, CRKL, TXN, KIAA0040, RP1-281H8.3, UGT3A1, RP11-614F17.1, LL0XNC01-138C3.2, PRR18, CTB-179I1.3, AC006070.12, SCP2D1, RP11-346K17.3, NCBP1, PPIAP24, PPP1R10P1, RP11-567B20.2,
CST5, CTD-2311B13.10, IGHVIII-13-1, EXOSC8, RP13-379L11.3, PTF1A, PDCD4, USP17L5, OR4D9, USP17L27, USP17L28, USP17L29, USP17L30, RP11-342M1.6, HARS1, PSMA5, NDUFB4P9, MUC20, RP11-760D2.9, DEFB119, RP11-856M7.8, SLC25A18, WEE2, PDCL3, SMG8,
RP11-386B13.1, SEPTIN14P4, DNMT3L, PHB1P8, RP11-361A23.2, PKDREJ, MKS1, NSL1, SLC16A14P1, FXYD6P1, NFIA, TBC1D3P7, RP11-234A1.1, WEE1, EBI3, RP11-114N19.5, DNAJC8, MRPL57P1, RRAGD, RPL35AP30, KRT8P44, RP11-281O15.5, RP11-22N12.2, GEMIN2, LDB2,
RASL10B, STON1-GTF2A1L, SEPTIN4, SAGE2P, PRORP, TOMM20P1, MRPL51, S1PR3, SETP21, PLEKHA7, VKORC1L1, CTD-2126E3.5, NF1P2, RHNO1, RBM45, GTF2IP6, KIAA1958, BRIX1, OTP, RP11-65E22.2, NDUFAF4, TULP3, RP11-350G8.4, C1QTNF8, AKR1C5P,
HNRNPR, IGKV2D-14, SPRR2A, FGFR3P6, CTB-70D19.1, VN1R93P, AGPAT5, URB2, NDUFV2, MKRN4P, CGB7, NEURL3, ATP5PO, AC096553.5, NADK2, GGCT, RSBN1, RSF1, BTBD17, RP11-38J22.2, GTF2F2, TENT4A, DEGS1, ZNF615, TARS1,
LRRC2, TCP1, SS18L2, PALS2, DIMT1, RNASE1, MBOAT2, ARHGAP42P1, DNAJC6, ACP6, DDX11L9, AL691477.1, RP11-393K19.1, OR10A4, NOB1, OFD1P4Y, GOLGA6C, ALDH1B1, SNRPF, MFAP1, MMP12, NAT8B, RP1-34B20.4, ATP5F1A, OLA1

Transcription factor: ZNF485 (zinc finger protein 485)
